Organism: Danio rerio
Source: FishEnrichr library GO Biological Process GeneRIF Predicted zscore
Set type: genes predicted for the term from their co-expression with genes already linked to it

Genes (53):
- cxcl11.8 (C-X-C motif chemokine ligand 11, tandem duplicate 8)
- asic1a (acid sensing ion channel subunit 1a)
- gcgrb (glucagon receptor b)
- nr5a1a (nuclear receptor subfamily 5, group A, member 1a)
- pth1b (parathyroid hormone 1b)
- pcdh15a (protocadherin-related 15a)
- gdnfa (glial cell derived neurotrophic factor a)
- zic2a (zic family member 2 (odd-paired homolog, Drosophila), a)
- olfm1b (olfactomedin 1b)
- lhx2b (LIM homeobox 2b)
- ifng1r (interferon gamma related)
- hsp90aa1.2 (heat shock protein 90 alpha family class A member 1, tandem duplicate 2)
- pth4 (parathyroid hormone 4)
- avpr1ab (arginine vasopressin receptor 1Ab)
- cyp19a1a (cytochrome P450 family 19 subfamily A member 1a)
- zic3 (zic family member 3 heterotaxy 1 (odd-paired homolog, Drosophila))
- mboat4 (membrane bound O-acyltransferase domain containing 4)
- pou4f2 (POU class 4 homeobox 2)
- hcrt (hypocretin neuropeptide precursor)
- scube1 (signal peptide, CUB domain, EGF-like 1)
- gpr151 (G protein-coupled receptor 151)
- cyp21a2 (cytochrome P450 family 21 subfamily A member 2)
- celf2 (cugbp, Elav-like family member 2)
- atp6v1h (ATPase H+ transporting V1 subunit H)
- LOC100149700
- kctd12.1 (potassium channel tetramerization domain containing 12, tandem duplicate 1)
- ptmaa (prothymosin alpha a)
- tefa (TEF transcription factor, PAR bZIP family member a)
- twsg1a (twisted gastrulation BMP signaling modulator 1a)
- hsp70.3 (heat shock cognate 70-kd protein, tandem duplicate 3)
- tfpi2 (tissue factor pathway inhibitor 2)
- dnaaf11 (dynein axonemal assembly factor 11)
- reep6 (receptor accessory protein 6)
- hdac9b (histone deacetylase 9b)
- stmn4 (stathmin-like 4)
- mtf1 (metal-regulatory transcription factor 1)
- elovl5 (ELOVL fatty acid elongase 5)
- npas4a (neuronal PAS domain protein 4a)
- slit2 (slit homolog 2 (Drosophila))
- slc4a1b (solute carrier family 4 member 1b (Diego blood group))
- tcf7l2 (transcription factor 7 like 2)
- ly86 (lymphocyte antigen 86)
- nsfa (N-ethylmaleimide-sensitive factor a)
- egfra (epidermal growth factor receptor a (erythroblastic leukemia viral (v-erb-b) oncogene homolog, avian))
- mul2 (mitochondrial E3 ubiquitin protein ligase 2)
- tmem41b (transmembrane protein 41B)
- fgf23 (fibroblast growth factor 23)
- ndr2 (nodal-related 2)
- fgf1a (fibroblast growth factor 1a)
- cd180 (CD180 molecule)
- sim1a (SIM bHLH transcription factor 1a)
- msi2b (musashi RNA-binding protein 2b)
- aicda (activation induced cytidine deaminase)

Set: neutrophil migration (GO:1990266)
